GO term: regulation of protein kinase C signaling
Species: Rattus norvegicus
Database: Gene Ontology annotations
Description: Any process that modulates the frequency, rate, or extent of a series of reactions, mediated by the intracellular serine/threonine kinase protein kinase C, which occurs as a result of a single trigger reaction or compound.
Identifier: GO:0090036
Parent terms: is a regulation of intracellular signal transduction
Regulates: regulates protein kinase C signaling
Child terms with annotated genes: positive regulation of protein kinase C signaling (3); negative regulation of protein kinase C signaling (1)
Aspect: biological process
Evidence codes: IEA electronic annotation

Genes annotated directly (1):
- Akap12 (A-kinase anchoring protein 12): involved in, IEA

Further genes annotated to more specific terms (4):
- Egfr (epidermal growth factor receptor)
- Cd40 (CD40 molecule)
- Hspb1 (heat shock protein family B (small) member 1)
- Dgkq (diacylglycerol kinase, theta)
